Organism: Homo sapiens
Source: ChEA3 tissue library, breast
Content: genes co-expressed with the factor in samples of this tissue

Co-expressed genes (300):
OR4C49P, HES3, RP11-3L10.3, AC018717.2, RP11-679I18.4, RP11-408E5.6, RP11-137P24.5, CTC-479C5.6, RP11-419L9.1, CFAP144P2, RP11-97O12.3, OR4C1P, ATP6V0E1P2, FAM25EP, RP11-405F3.2, OR8A2P, RP11-173E2.1, RPSAP57, MBD3L4, HNRNPA1P20, KHDC1P1, GPX5, MTND4LP24, IHH, ZNF861P,
XTBD1P2, HDGFL1, OR10C1, TAAR6, FBLL1, A3GALT2, RP11-49K24.5, LYZL1, MTCO1P35, HNRNPA1P35, OR6D1P, OR5AU1, OR10AD1, CEACAMP6, MLNR, FAM90A11, HNRNPA1P2, OR5P3, PRAMEF8, RP11-710E1.1, RPS3P7, OR7E66P, GSTA10P, FAM181A, GSX2,
RBAK-RBAKDN, OR7E104P, SLC25A45, RP11-18B16.1, AC023908.1, MAGEB18, PITX2, UGT1A2P, CRTC2, LONRF2P2, BHLHA9, GDF6, UCN3, PNMA6A, RP4-631H13.5, RP11-941H19.1, OR10R3P, MBD3L3, PSMC1P4, SLC32A1, RP11-10G12.2, INO80B, RPL5P7, PRSS3P3, OR7E83P,
ZNHIT1P1, SHISA6, RP1-292L20.2, ZIC3, XXBAC-B33L19.15, TRBV12-3, AE000658.25, NUTF2P8, ADAM20P3, HNRNPA3P7, RP11-790I12.6, OR1N2, OR8A3P, OR6C1, RP11-107G24.3, AC007394.3, CH17-184J24.1, IQCC, RP3-465N24.5, CDK7P1, RP11-812D23.1, SMPD4P2, OR56A3, CRIPTOP5, OR2L5,
VDR, RP11-693J15.3, KIF5A, RPL12P10, RP11-22C11.1, OR6E1P, RP11-64K12.1, HNRNPA1P4, U40455.1, RP11-53I6.1, HNRNPA1P51, MRGPRE, SYNDIG1, RP11-5A11.1, DUS2, HHATL, NACAP7, OR5M2P, RP11-851M3.1, SPATA31A1, LIN9, RP11-500M8.6, TRIM62, OR7E41P, KRT8P43,
RP11-565J7.1, RP11-19N8.2, SLC6A13, OR4A1P, NXF3, RP11-158I3.1, OR8B9P, SPCS2P3, GIT2, MTND1P28, CYP11B1, MIA-RAB4B, RP11-568J23.1, OR52M1, PRAMEF6, RBM22P6, IFNA7, PRAMEF22, MYH7B, IGKV1OR-2, TLR12P, FKBP4P6, CRNN, CTD-2224J9.8, TGIF2P1,
CTRB1, GUSBP4, ATP2A3, HNRNPLP1, AC011406.2, RP11-411B10.8, C6orf47, GNB3, AP000361.2, MTND2P14, CTB-88F18.2, RPRML, GAPDHP26, SYNDIG1L, TPO, RP11-288K12.1, RP11-163O19.8, MSANTD2P1, AC006483.5, GPR31, RPSAP2, CACNG7, RPSAP14, SNX6P1, RP5-994D16.12,
CACNG2, TEKT2, C8G, HOXA2, RP11-388K12.3, PPP1R14D, RP11-89K11.1, PRAMEF18, ADORA3, LRFN2, ST8SIA3, BNIP3P39, TRBV7-9, TMEM178A, MUS81, USP17L13, DNM1P31, B3GAT2, U82695.5, TMEM222, AC004159.1, GZMH, SPATA31A3, SPEG, SUMO2P14,
TUBBP1, RNASE9, TUBB8P4, THAP12P9, ATXN7L3, AP000357.4, EID2B, FAM32BP, RP11-163O19.11, FAM90A26, ZNF589, SDR9C7, PRAMEF5, SPMIP3, IGKV1OR9-2, NPHS1, SNAP91, SSTR3, HLA-H, PSMD4P1, MTND4P5, SNAP23P1, ZXDA, GLS2, PPP1R17,
FTLP1, GTPBP1, OR7C1, ZNF750, IGKV3D-31, HOXA9, NOXRED1, RP11-190C22.1, ARK2C, DCAF12L2, SIAH1, SLC45A4, ACTR3BP3, MTND5P15, RPL9P25, TNRC18P3, GGTLC2, RP11-403I13.4, DNM1P30, TSLIG2, RP11-140L24.3, RP11-69H7.2, VN1R96P, UROD, KRT32,
UBOX5, MESP2, GAREM2, CDIPT, GRK5, CH507-154B10.3, CTD-2102P23.1, AC098826.4, ZIC4, PHEX, PPIAP33, NHERF4, STAR, RP11-22N12.2, GALNT8, RPS15AP40, TUBBP9, C1QTNF2, PPIAP3, SMIM43, USP24P1, OR4K3, RPL23AP76, CH17-13I23.3, RARB,
NUS1P1, TRBV26OR9-2, TBXT, AKR1C6P, RP11-536P16.5, KLHL10, PRAMEF27, ARL4AP2, FGF17, SPAG11B, NR0B1, RP11-298C3.2, SCGB2B2, GML, GUSBP12, KERA, AC023491.2, RPL13AP23, ZXDB, RP11-289K10.1, ACTR3BP4, RP11-104C4.2, RP3-499B10.3, ADAM5, RP11-346I3.2

Transcription factor: PROP1 (PROP paired-like homeobox 1)
